Organism: Homo sapiens
Source: DisGeNET, curated associations
Class: Neoplastic Process

Associated genes (4):
- VEGFA (vascular endothelial growth factor A): score 0.39; CTD; 1 papers
- FLT4 (fms related receptor tyrosine kinase 4): score 0.31; CTD; 1 papers
- DNMT1 (DNA methyltransferase 1): score 0.30; CTD; 1 papers
- DNMT3A (DNA methyltransferase 3 alpha): score 0.30; CTD; 1 papers

Disease: Clear-cell metastatic renal cell carcinoma
UMLS: C2931852
